Compound: REFAMETINIB
Species: Homo sapiens
Database: DGIdb

Targets (12):
- BRAF (B-Raf proto-oncogene, serine/threonine kinase): JAX-CKB
- MAP2K1 (mitogen-activated protein kinase kinase 1): inhibitor, modulator; CancerCommons, ChEMBL, ClearityFoundationClinicalTrial, GuideToPharmacology, JAX-CKB, MyCancerGenome, MyCancerGenomeClinicalTrial, TALC
- MAP2K2 (mitogen-activated protein kinase kinase 2): inhibitor, modulator; ChEMBL, ClearityFoundationClinicalTrial, GuideToPharmacology, MyCancerGenome, MyCancerGenomeClinicalTrial
- MAP2K3 (mitogen-activated protein kinase kinase 3): inhibitor; MyCancerGenomeClinicalTrial
- MAP2K4 (mitogen-activated protein kinase kinase 4): inhibitor; MyCancerGenomeClinicalTrial
- MAP2K5 (mitogen-activated protein kinase kinase 5): inhibitor; MyCancerGenomeClinicalTrial
- MAP2K6 (mitogen-activated protein kinase kinase 6): inhibitor; MyCancerGenomeClinicalTrial
- MAP2K7 (mitogen-activated protein kinase kinase 7): inhibitor; MyCancerGenomeClinicalTrial
- MAPK1 (mitogen-activated protein kinase 1): TdgClinicalTrial
- MAPK3 (mitogen-activated protein kinase 3): TdgClinicalTrial
- NRAS (NRAS proto-oncogene, GTPase): JAX-CKB
- STK11 (serine/threonine kinase 11): JAX-CKB
